Organism: Homo sapiens
Source: Harmonizome dataset GO Molecular Function Annotations 2015
Set type: molecular function

Genes (39):
ALOX5AP CAT CLIC2 CYGB DUOX1 DUOX2 EPX GPX1 GPX2 GPX3 GPX4 GPX5 GPX6 GPX7 GPX8 GSTK1 GSTT1 GSTZ1 HBB IPCEF1 IYD LPO LTC4S MGST1 MGST2
MGST3 MPO PRDX1 PRDX2 PRDX3 PRDX4 PRDX5 PRDX6 PTGS1 PTGS2 PXDN PXDNL TPO TXNDC17

Gene list: peroxidase activity
Catalysis of the reaction: donor + hydrogen peroxide = oxidized donor + 2 H2O. (Gene Ontology, GO_0004601)
Link: http://amigo.geneontology.org/amigo/term/GO:0004601
